GO term: negative regulation of double-strand break repair
Species: Canis lupus familiaris
Database: Gene Ontology annotations
Description: Any process that stops, prevents or reduces the frequency, rate or extent of double-strand break repair.
Identifier: GO:2000780
Parent terms: is a negative regulation of DNA repair; is a regulation of double-strand break repair
Regulates: negatively regulates double-strand break repair
Child terms with annotated genes: negative regulation of double-strand break repair via homologous recombination (21); negative regulation of double-strand break repair via nonhomologous end joining (3)
Aspect: biological process
Evidence codes: IEA electronic annotation

Genes annotated directly: involved in, IEA (4):
- OTUB1 (OTU deubiquitinase, ubiquitin aldehyde binding 1)
- OTUB2 (OTU deubiquitinase, ubiquitin aldehyde binding 2)
- RNF169 (ring finger protein 169)
- TWIST1 (twist family bHLH transcription factor 1)

Further genes annotated to more specific terms (24):
FANCB CGAS FIGNL1 FIRRM SENP3 POLQ CYREN SHLD1 RADX PLK1 MRE11 RMI2 HELB FBH1 MAGEF1 RIF1 PARPBP ABL1 KLHL15 SMCHD1 UBQLN4 MAD2L2 TP53BP1 AUNIP
